SNU-1544
Homo sapiens, Enrichr library DepMap CRISPR GeneDependency CellLines 2023

Set type: genes whose CRISPR knockout reduces the fitness of a cancer cell line
Resource: https://depmap.org/

Genes (567):
ABHD11, ADGRE2, ADRB2, ADSS2, AKIRIN1, AKT1, ALG12, ALG5, AMFR, AMY2A, ANKRD22, ANKRD55, ANP32E, ANXA2R, AP3S2, APC, APEH, ARF1, ARHGEF5, ARL13B, ARMC10, ASXL1, ATP23, ATP5MC1, ATXN7L1,
AURKAIP1, AVIL, BAMBI, BARD1, BAZ1B, BBLN, BCDIN3D, BCL2L13, BCL9L, BDH2, BGLAP, BIN1, BIRC6, BMERB1, BMF, BMP8B, BORCS8, BRAP, BRCA2, BRI3, BRMS1, BTBD17, C16orf86, C17orf58, C1QBP,
C22orf39, C3orf38, C8orf76, CACYBP, CASC3, CATSPERG, CBLN1, CCDC12, CCDC184, CCDC71L, CCDC87, CCNT1, CD276, CDH5, CELF2, CENPF, CENPX, CERCAM, CFAP97D1, CFDP1, CHKA, CHRNG, CHST7, CIAO2A, CIC,
CKS2, CLK2, CNFN, CNIH4, CNNM1, CNOT9, COA3, COMMD8, COQ2, CORO6, COX11, COX18, COX5B, COX7A2L, COXFA4, CPNE2, CPT2, CRYGA, CS, CYC1, CYP27B1, CYP2A13, DAGLB, DAND5, DAZAP2,
DBI, DDN, DDX39A, DERL2, DGCR6, DIP2B, DIPK1A, DKK1, DNAJA1, DNAJB1, DPM2, DRG1, DSCC1, DTD1, DTD2, EEF1AKMT2, EEF1AKMT3, EEF1E1, EGFR, EHD1, EHMT1, EID2, EIF3L, ELF2, ELL3,
ELMOD3, EMC4, EML6, EMX1, EPC1, EPOP, ERBB2, ESRP2, EXOC8, F2, F2R, FAAP20, FADD, FAF1, FAM219A, FAM89B, FANCM, FBLIM1, FBXO36, FIGNL1, FOSL1, FOXA2, FYRD1, GALNT2, GART,
GATAD2A, GCH1, GCN1, GDE1, GET4, GLRA1, GLRX5, GMFG, GMNN, GOLGA6B, GOT2, GPR137C, GPR45, GPX8, GSDMB, GSK3B, GSTP1, GZMA, H1-2, H1-4, H2AC21, H2AC25, H2AC7, H2AC8, H2BC14,
H2BC17, H2BC26, H2BC3, H3C1, H4C1, H4C13, H4C3, H4C4, H4C5, H4C9, HAO2, HAP1, HAPLN2, HAPSTR1, HCFC1R1, HDAC1, HDAC7, HERPUD2, HES1, HIRIP3, HM13, HNRNPA0, HNRNPA1, HNRNPA2B1, HNRNPR,
HNRNPUL2, HOXB5, HOXB7, HOXC10, HOXC11, HOXC5, HRAS, ICMT, IFT57, IGFLR1, IGFN1, IMPDH2, INHBE, INPP4A, INS, IRF2BP2, ISOC1, ISYNA1, JAZF1, JMJD6, JMJD8, JOSD1, JUNB, JUND, KDELR1,
KHDC4, KIAA1143, KIF18B, KIF2C, KIFBP, KLF5, KLHL11, KMT2D, KRTAP10-9, KRTAP17-1, KRTAP4-3, LACRT, LAMTOR4, LARP6, LCN15, LCN6, LETM2, LGALS7B, LIN7C, LKAAEAR1, LLPH, LRRC10B, LRRC73, LSM12, LTF,
MACROH2A1, MANF, MAP1LC3A, MAP2K2, MAP3K11, MAP4K4, MAPK15, MARCHF9, MATK, MATN1, MDM2, MED19, MEMO1, MEN1, METTL15, METTL17, MGA, MGAT2, MICOS10, MKRN1, MLX, MPV17L2, MPZL1, MRPL1, MRPL16,
MRPL17, MRPL18, MRPL19, MRPL48, MRPL50, MRPL58, MRPS28, MRPS30, MRPS31, MRPS35, MRPS9, MT1G, MT1X, MT2A, MTMR4, MYCBP, MYLK2, MYO6, MZT2A, NAMPT, NASP, NDE1, NDUFA13, NDUFA2, NDUFA5,
NDUFA6, NDUFAF2, NDUFB6, NDUFS3, NFATC2IP, NFE2L3, NFKBIE, NFRKB, NIPAL2, NIPSNAP1, NISCH, NME2, NME3, NOAZFP, NPB, NPBWR2, NPEPPS, NPM3, NSUN5, NUDT22, NUTM2A, NXNL2, NXT1, OAF, OAZ1,
OLFML3, OPN4, OR2T2, OR2T27, OR4C46, OR4D2, OR4K1, OR4N2, OR6K2, OR9G1, ORAI3, OS9, OST4, OVGP1, OVOL2, P3H4, PACS1, PARD6G, PC, PCMTD2, PCNX3, PCSK9, PDCD5, PDCD6, PDCD6IP,
PDE12, PDZK1IP1, PEF1, PET117, PEX39, PGBD2, PGBDF, PHF12, PI4K2A, PIGH, PIGS, PIGY, PLAC9, PLEC, PLEKHM1, POLH, POLQ, POU1F1, PPARGC1B, PPM1D, PPP1R1A, PRCC, PRKAG1, PRKAR2A, PRKRIP1,
PROCA1, PROCR, PRR7, PSMD9, PSME2, PSPC1, PTOV1, PUM2, PYURF, QSOX2, RAB25, RASGRP2, RBBP7, RBM23, RCC1L, RDM1, RELA, REST, RFWD3, RFXANK, RGP1, RHBDF1, RNF123, RNF138, RNF181,
RPE65, RPL22L1, RPL41, RRAD, RRAGA, RSAD1, RSRC2, RTKN2, SCAND1, SCD5, SCG5, SCNM1, SCYL1, SDCBP, SDF2L1, SDHAF1, SELENOH, SELENOW, SERF2, SERP1, SETD5, SETDB1, SETX, SFTPB, SGCA,
SH3BP5L, SH3RF2, SHARPIN, SHCBP1, SHE, SIGLEC11, SIGMAR1, SINHCAF, SIRT2, SLC20A1, SLC25A22, SLC25A28, SLC2A1, SLC35B2, SLC35D1, SLC38A2, SLC3A2, SLMAP, SMG8, SMG9, SMIM7, SNX12, SNX32, SOS1, SOWAHC,
SPACA9, SPMAP2L, SPTSSA, SRSF5, SSH2, SSR1, SSR2, STAMBP, STARD7, STRC, STRN, STX10, SUGP2, SYNPO2L, SYT2, TACC3, TADA2A, TAF11, TAF1D, TAF4, TAF6L, TATDN3, TCERG1, TCF7L1, TCF7L2,
TCHHL1, TECR, TEKT2, TFAP4, TGIF1, THBD, THTPA, TIPARP, TIPRL, TLCD1, TMCO4, TMCO6, TMEM106C, TMEM115, TMEM151B, TMEM205, TMEM230, TMEM53, TMEM82, TMEM97, TMSB10, TMX2, TNS2, TOR1AIP2, TOR2A,
TPH2, TRIM61, TRIM9, TROAP, TRPM5, TSC22D2, TSFM, TSSK6, TTC39C, TTL, TTLL11, TUBB4B, TWF1, TXNL1, UAP1, UBAP2L, UBE2E3, UBE2S, UBE2Z, UBIAD1, UCHL5, UMPS, UNC119, UNC50, UQCC3,
UQCR11, UQCRQ, USF2, USP24, UXS1, VAPA, VCPIP1, VCPKMT, VEZF1, VMA21, VOPP1, VPS36, VSIG10L, WDR54, WDR62, WDR76, WDR83OS, WDR88, WRN, XKR7, XYLT2, YAP1, YJEFN3, YPEL1, YPEL3,
YWHAB, YWHAG, ZACN, ZAR1, ZC3H13, ZFAND5, ZFC3H1, ZFP36L2, ZFR, ZMYM2, ZNF132, ZNF273, ZNF367, ZNF593, ZNF638, ZNF771, ZNG1A
